# Elevated expression in Epididymal principal cells (cell type)

Organism: Homo sapiens
Source: Human Protein Atlas

Genes (616):
- COL2A1 (collagen type II alpha 1 chain): (cell type enhanced, 58.3 nCPM)
- RPL17: (cell type enhanced, 447.8 nCPM)
- AJM1: (cell type enhanced, 37.1 nCPM)
- PGAP2: (cell type enhanced, 289.8 nCPM)
- H3Y1: (group enriched, 2.1 nCPM)
- FDPS: (cell type enhanced, 806.1 nCPM)
- USH1G: (cell type enhanced, 3.3 nCPM)
- ZDHHC8: (cell type enhanced, 56.5 nCPM)
- PATE1: (cell type enriched, 1634.9 nCPM)
- ISCA2: (cell type enhanced, 176.2 nCPM)
- RDH5: (cell type enhanced, 10.1 nCPM)
- SPCS2: (cell type enhanced, 617.1 nCPM)
- BEX5: (cell type enhanced, 71.1 nCPM)
- MAGEH1: (group enriched, 972.6 nCPM)
- SPINK13: (group enriched, 844.9 nCPM)
- POLR2J3: (cell type enhanced, 1.6 nCPM)
- LMAN2: (cell type enhanced, 569.9 nCPM)
- LONRF2 (LON peptidase N-terminal domain and ring finger 2): (cell type enhanced, 270.0 nCPM)
- CRIP2: (cell type enhanced, 267.3 nCPM)
- H2BC5: (cell type enhanced, 191.6 nCPM)
- TAPBPL: (cell type enhanced, 64.8 nCPM)
- MPV17L2: (cell type enhanced, 69.2 nCPM)
- CD320: (cell type enhanced, 582.4 nCPM)
- EMX2: (cell type enhanced, 455.0 nCPM)
- ANO1 (anoctamin 1): (cell type enhanced, 229.9 nCPM)
- SPEGNB: (cell type enhanced, 5.1 nCPM)
- CLDN14: (cell type enhanced, 43.9 nCPM)
- H3C6: (cell type enhanced, 10.2 nCPM)
- TCEAL9: (cell type enhanced, 522.8 nCPM)
- ASS1: (cell type enhanced, 269.1 nCPM)
- TSTD1 (thiosulfate sulfurtransferase like domain containing 1): (cell type enhanced, 436.8 nCPM)
- RUNDC1: (cell type enhanced, 99.9 nCPM)
- ITM2B: (cell type enhanced, 6027.5 nCPM)
- HSPA5: (cell type enhanced, 2135.9 nCPM)
- RCN1: (cell type enriched, 1324.9 nCPM)
- NOTCH2NLR: (cell type enhanced, 1.9 nCPM)
- XAB2: (cell type enhanced, 174.9 nCPM)
- C1orf122 (chromosome 1 open reading frame 122): (cell type enhanced, 351.5 nCPM)
- VRTN: (cell type enhanced, 4.4 nCPM)
- NUDT18: (cell type enhanced, 33.5 nCPM)
- LCN6: (cell type enriched, 4552.3 nCPM)
- DUSP2: (cell type enhanced, 497.3 nCPM)
- EIF2AK3: (cell type enhanced, 449.7 nCPM)
- CPLX2: (cell type enhanced, 95.9 nCPM)
- DEFB129: (cell type enriched, 864.2 nCPM)
- MAGEB3: (cell type enhanced, 21.6 nCPM)
- SSR2: (cell type enhanced, 695.6 nCPM)
- ZNF165: (cell type enhanced, 661.9 nCPM)
- NDUFA13: (cell type enhanced, 631.3 nCPM)
- SLC27A3 (solute carrier family 27 member 3): (cell type enriched, 146.8 nCPM)
- PEX39: (cell type enhanced, 69.2 nCPM)
- LRPAP1: (cell type enhanced, 449.3 nCPM)
- PLPP5: (cell type enhanced, 232.3 nCPM)
- MMP21: (cell type enhanced, 33.4 nCPM)
- PNKP: (cell type enhanced, 290.7 nCPM)
- CD52: (cell type enriched, 28427.8 nCPM)
- COPS9: (cell type enhanced, 846.1 nCPM)
- COMP (cartilage oligomeric matrix protein): (cell type enhanced, 21.2 nCPM)
- SPAG11B: (cell type enriched, 7109.2 nCPM)
- CYP39A1 (cytochrome P450 family 39 subfamily A member 1): (cell type enhanced, 65.9 nCPM)
- LRRC63 (leucine rich repeat containing 63): (cell type enhanced, 34.6 nCPM)
- SEC11C: (cell type enhanced, 989.1 nCPM)
- PDLIM4: (cell type enhanced, 158.5 nCPM)
- SEC14L6: (cell type enhanced, 16.9 nCPM)
- HSD17B7: (cell type enhanced, 246.7 nCPM)
- SGSM2: (cell type enhanced, 139.0 nCPM)
- DAB2: (cell type enhanced, 305.0 nCPM)
- ZFPL1: (cell type enhanced, 102.4 nCPM)
- RNF186: (cell type enhanced, 331.2 nCPM)
- KRT74: (group enriched, 2.5 nCPM)
- SELENOK: (cell type enhanced, 1379.1 nCPM)
- PATE3: (cell type enriched, 84.5 nCPM)
- SLC27A2: (cell type enhanced, 98.3 nCPM)
- BEX2: (cell type enhanced, 239.1 nCPM)
- MRPL55: (cell type enhanced, 231.7 nCPM)
- PRXL2A: (cell type enhanced, 639.9 nCPM)
- GMPPA: (cell type enhanced, 83.5 nCPM)
- RASD1: (cell type enhanced, 243.6 nCPM)
- EDDM3A: (cell type enriched, 713.8 nCPM)
- DEFB128: (cell type enriched, 468.8 nCPM)
- HES1 (hes family bHLH transcription factor 1): (cell type enhanced, 969.1 nCPM)
- TRAM1L1: (cell type enhanced, 9.1 nCPM)
- PJA1: (cell type enhanced, 150.1 nCPM)
- HOXB9: (group enriched, 11.7 nCPM)
- WDR81 (WD repeat domain 81): (cell type enhanced, 28.6 nCPM)
- IRX3: (cell type enhanced, 210.2 nCPM)
- NPFF: (cell type enriched, 840.0 nCPM)
- ENSG00000285547: (cell type enhanced, 6.3 nCPM)
- TMEM256: (cell type enhanced, 226.1 nCPM)
- HSD11B1L (hydroxysteroid 11-beta dehydrogenase 1 like): (cell type enhanced, 11.3 nCPM)
- HOXD8: (cell type enhanced, 143.1 nCPM)
- HOXA9: (cell type enhanced, 36.8 nCPM)
- SLC16A6: (cell type enhanced, 92.5 nCPM)
- SMIM44: (cell type enhanced, 7.3 nCPM)
- WFDC8: (cell type enriched, 529.2 nCPM)
- BRS3: (cell type enriched, 134.3 nCPM)
- RPRML: (group enriched, 60.1 nCPM)
- UFSP1: (cell type enhanced, 12.4 nCPM)
- CDO1 (cysteine dioxygenase type 1): (group enriched, 228.0 nCPM)
- SLC2A7: (cell type enhanced, 2.4 nCPM)
- TIMM10B: (cell type enhanced, 2.4 nCPM)
- MIS12: (cell type enhanced, 254.2 nCPM)
- SHISA4: (cell type enhanced, 29.5 nCPM)
- HMGN5: (cell type enhanced, 213.7 nCPM)
- MIF: (cell type enhanced, 786.6 nCPM)
- GGT6: (cell type enhanced, 92.6 nCPM)
- TUBB2B: (cell type enhanced, 380.9 nCPM)
- DCAF12L1: (cell type enhanced, 13.1 nCPM)
- GSDMA: (cell type enhanced, 8.6 nCPM)
- PEMT: (cell type enhanced, 958.2 nCPM)
- RFT1: (cell type enhanced, 61.3 nCPM)
- ZNF837: (cell type enhanced, 11.2 nCPM)
- SPADH: (cell type enriched, 205.8 nCPM)
- FBXO21: (cell type enhanced, 469.8 nCPM)
- RHBDL1: (cell type enhanced, 28.1 nCPM)
- GPR31: (cell type enhanced, 1.3 nCPM)
- TCEAL4: (cell type enhanced, 639.3 nCPM)
- CYP4F11: (cell type enhanced, 20.6 nCPM)
- AGRP: (cell type enriched, 189.6 nCPM)
- SRSF1: (cell type enhanced, 7.5 nCPM)
- RRP7A: (cell type enhanced, 147.3 nCPM)
- CPXM2: (cell type enhanced, 145.1 nCPM)
- CBX2: (cell type enhanced, 8.7 nCPM)
- VPREB3: (group enriched, 86.8 nCPM)
- CELSR2: (cell type enhanced, 71.8 nCPM)
- HDLBP: (cell type enhanced, 735.3 nCPM)
- SSR4 (signal sequence receptor subunit 4): (cell type enhanced, 2738.7 nCPM)
- ENPP5: (cell type enhanced, 394.7 nCPM)
- NPW: (cell type enhanced, 55.7 nCPM)
- RHOB: (cell type enhanced, 899.3 nCPM)
- TMED9 (transmembrane p24 trafficking protein 9): (cell type enhanced, 502.8 nCPM)
- HOXA5: (cell type enhanced, 1.1 nCPM)
- IGDCC4: (cell type enhanced, 104.9 nCPM)
- EPPIN: (group enriched, 65.8 nCPM)
- ATRAID: (cell type enhanced, 617.5 nCPM)
- EDDM13: (cell type enriched, 1798.7 nCPM)
- H2AC8: (cell type enhanced, 136.5 nCPM)
- HOXB6: (cell type enhanced, 4.0 nCPM)
- LAGE3: (cell type enhanced, 160.2 nCPM)
- KRT222: (cell type enhanced, 2.3 nCPM)
- TRIM55: (cell type enhanced, 87.2 nCPM)
- CRELD2: (cell type enhanced, 328.9 nCPM)
- DEFB110: (cell type enriched, 495.4 nCPM)
- EGFL7: (cell type enhanced, 237.0 nCPM)
- DEPP1: (cell type enhanced, 213.2 nCPM)
- AGTRAP: (cell type enhanced, 241.9 nCPM)
- ATOH7: (cell type enhanced, 1.2 nCPM)
- SDF2L1: (cell type enhanced, 1250.2 nCPM)
- CTXN1: (cell type enhanced, 130.5 nCPM)
- CCR10: (cell type enhanced, 30.0 nCPM)
- MYL10: (group enriched, 11.2 nCPM)
- MCOLN3: (cell type enhanced, 60.1 nCPM)
- KIAA2013: (cell type enhanced, 145.5 nCPM)
- KAT8: (cell type enhanced, 208.5 nCPM)
- HOXD1: (cell type enhanced, 84.5 nCPM)
- HSP90B1: (cell type enhanced, 4063.4 nCPM)
- TMEM258: (cell type enhanced, 1390.5 nCPM)
- HOXD9 (homeobox D9): (cell type enhanced, 39.6 nCPM)
- ST8SIA2: (cell type enhanced, 4.3 nCPM)
- SMIM20: (cell type enhanced, 221.2 nCPM)
- TMSB10: (cell type enhanced, 9412.4 nCPM)
- SPINT4 (serine peptidase inhibitor, Kunitz type 4): (cell type enriched, 572.8 nCPM)
- ZNF419: (cell type enhanced, 1.7 nCPM)
- NAXE: (cell type enhanced, 197.7 nCPM)
- WDR45: (cell type enriched, 364.4 nCPM)
- FAM90A26: (cell type enriched, 12.0 nCPM)
- DNLZ: (cell type enhanced, 11.8 nCPM)
- EPPIN-WFDC6: (group enriched, 7.9 nCPM)
- COMMD3-BMI1 (COMMD3-BMI1 readthrough): (cell type enhanced, 1.2 nCPM)
- ARMCX3: (cell type enhanced, 328.3 nCPM)
- H2BC8 (H2B clustered histone 8): (cell type enhanced, 45.1 nCPM)
- ARVCF: (cell type enhanced, 126.6 nCPM)
- FOXP3: (cell type enhanced, 4.0 nCPM)
- TIGD6: (cell type enhanced, 16.5 nCPM)
- COPRS: (cell type enhanced, 251.6 nCPM)
- OR7C1: (cell type enhanced, 7.7 nCPM)
- CNPY2: (cell type enhanced, 194.0 nCPM)
- CRYBA4 (crystallin beta A4): (cell type enhanced, 13.9 nCPM)
- HOXB7 (homeobox B7): (cell type enhanced, 435.4 nCPM)
- IFITM1: (cell type enhanced, 250.8 nCPM)
- RCN2: (cell type enhanced, 821.8 nCPM)
- DCAF12L2: (cell type enhanced, 53.4 nCPM)
- DEFB123: (group enriched, 118.6 nCPM)
- CPAMD8: (cell type enhanced, 119.8 nCPM)
- SC5D: (cell type enhanced, 177.6 nCPM)
- H2BC21: (cell type enhanced, 243.7 nCPM)
- ATF7IP2: (cell type enhanced, 601.2 nCPM)
- CRISP1: (cell type enriched, 940.7 nCPM)
- DNAJC10: (cell type enhanced, 434.1 nCPM)
- RNASE11 (ribonuclease A family member 11 (inactive)): (group enriched, 18.8 nCPM)
- ACOT2 (acyl-CoA thioesterase 2): (cell type enhanced, 40.6 nCPM)
- ARRDC4: (cell type enhanced, 122.5 nCPM)
- BEX4: (cell type enhanced, 618.3 nCPM)
- NYNRIN: (cell type enhanced, 62.2 nCPM)
- RASD2: (cell type enhanced, 20.7 nCPM)
- RPRD1A: (cell type enhanced, 434.4 nCPM)
- SRMS: (cell type enhanced, 10.3 nCPM)
- COA3: (cell type enhanced, 383.0 nCPM)
- ACSL5: (cell type enhanced, 280.1 nCPM)
- SLFN11: (cell type enhanced, 93.5 nCPM)
- KRT71: (cell type enriched, 7.9 nCPM)
- ADCY8: (cell type enhanced, 100.9 nCPM)
- CCDC177: (cell type enhanced, 1.9 nCPM)
- LRIF1: (cell type enhanced, 188.4 nCPM)
- MAGEB4: (group enriched, 3.0 nCPM)
- HMGCR: (cell type enhanced, 260.5 nCPM)
- FBXO2: (cell type enhanced, 126.5 nCPM)
- NXPH3: (cell type enhanced, 5.4 nCPM)
- CYB5R5: (cell type enhanced, 2.6 nCPM)
- PTCHD1: (cell type enhanced, 47.6 nCPM)
- MSMO1: (cell type enhanced, 1438.3 nCPM)
- QPRT: (cell type enhanced, 454.0 nCPM)
- STX19: (cell type enhanced, 47.1 nCPM)
- WFDC9: (cell type enriched, 1412.4 nCPM)
- ENSG00000267261: (cell type enhanced, 11.4 nCPM)
- BET1 (Bet1 golgi vesicular membrane trafficking protein): (cell type enhanced, 153.4 nCPM)
- ZNF417: (cell type enriched, 4.1 nCPM)
- ADM2: (cell type enhanced, 9.3 nCPM)
- CYP4F2: (group enriched, 58.6 nCPM)
- DOK7: (cell type enhanced, 19.2 nCPM)
- ARMCX2: (cell type enhanced, 144.6 nCPM)
- SUV39H1: (cell type enhanced, 16.7 nCPM)
- OLFM1: (cell type enhanced, 53.4 nCPM)
- GCC2 (GRIP and coiled-coil domain containing 2): (cell type enhanced, 584.8 nCPM)
- INSIG1: (cell type enhanced, 535.8 nCPM)
- ZNF71: (cell type enhanced, 2.3 nCPM)
- YIPF2: (cell type enhanced, 157.0 nCPM)
- BOK: (cell type enhanced, 45.9 nCPM)
- EEF1A1: (cell type enhanced, 3303.8 nCPM)
- PNMA6A: (cell type enhanced, 55.1 nCPM)
- SPINK14: (cell type enhanced, 1.8 nCPM)
- ELSPBP1: (cell type enriched, 3233.2 nCPM)
- FBXO10: (cell type enhanced, 9.7 nCPM)
- RHOC: (cell type enhanced, 692.2 nCPM)
- NSDHL: (cell type enhanced, 144.0 nCPM)
- KDELR3: (cell type enhanced, 48.4 nCPM)
- DAXX: (cell type enhanced, 87.3 nCPM)
- SCGB2A1: (cell type enhanced, 2331.5 nCPM)
- TMEM44 (transmembrane protein 44): (cell type enhanced, 45.7 nCPM)
- NPPA: (cell type enhanced, 20.8 nCPM)
- MGST3: (cell type enhanced, 1621.2 nCPM)
- FADS6: (cell type enhanced, 36.2 nCPM)
- ZSCAN1: (cell type enhanced, 114.9 nCPM)
- TUT1: (cell type enhanced, 3.2 nCPM)
- TMEM254: (cell type enhanced, 93.8 nCPM)
- WFDC13 (WAP four-disulfide core domain 13): (cell type enriched, 116.9 nCPM)
- RNASE13: (cell type enriched, 5.6 nCPM)
- WFDC11: (group enriched, 164.5 nCPM)
- HOXB8: (group enriched, 10.7 nCPM)
- EDDM3B: (cell type enriched, 3064.8 nCPM)
- QTGAL: (cell type enhanced, 27.4 nCPM)
- GPX6: (cell type enhanced, 6.7 nCPM)
- SLC2A8 (solute carrier family 2 member 8): (cell type enhanced, 81.0 nCPM)
- RDH12: (cell type enhanced, 78.9 nCPM)
- WFDC10A: (cell type enriched, 492.1 nCPM)
- CST11: (cell type enriched, 1140.7 nCPM)
- SLC46A2: (cell type enhanced, 22.7 nCPM)
- OR1R1 (olfactory receptor family 1 subfamily R member 1): (group enriched, 3.9 nCPM)
- ZNF585B: (cell type enhanced, 8.3 nCPM)
- OGFOD2: (cell type enhanced, 18.0 nCPM)
- PGAP6: (cell type enhanced, 79.9 nCPM)
- KDF1 (keratinocyte differentiation factor 1): (cell type enhanced, 65.9 nCPM)
- AK8: (cell type enhanced, 74.4 nCPM)
- CITED1: (cell type enriched, 1935.6 nCPM)
- SCGB1D1: (cell type enhanced, 3.2 nCPM)
- HOXD3 (homeobox D3): (cell type enhanced, 214.3 nCPM)
- NUCB2: (cell type enhanced, 1534.1 nCPM)
- SLC10A3: (cell type enhanced, 59.8 nCPM)
- IGSF22: (cell type enhanced, 10.8 nCPM)
- CYB561: (cell type enhanced, 121.2 nCPM)
- DEFB126: (cell type enriched, 820.8 nCPM)
- SNURF: (cell type enriched, 31.4 nCPM)
- TDRD5: (cell type enhanced, 22.3 nCPM)
- CLPSL2: (cell type enriched, 2400.8 nCPM)
- RBBP7: (cell type enhanced, 457.5 nCPM)
- PIP4K2C: (cell type enhanced, 72.9 nCPM)
- TEX30: (cell type enhanced, 194.3 nCPM)
- ZKSCAN8P1: (cell type enhanced, 6.4 nCPM)
- DEFB131B: (cell type enhanced, 39.7 nCPM)
- SEC61G (SEC61 translocon subunit gamma): (cell type enhanced, 1047.3 nCPM)
- HOXA7: (cell type enhanced, 34.8 nCPM)
- CA11: (cell type enhanced, 69.8 nCPM)
- DEFB127: (cell type enriched, 1189.8 nCPM)
- ADAM28: (cell type enhanced, 592.4 nCPM)
- CLU: (cell type enhanced, 6408.2 nCPM)
- PROKR1: (cell type enhanced, 1.9 nCPM)
- PRAF2: (cell type enhanced, 263.8 nCPM)
- NAT1: (cell type enhanced, 26.8 nCPM)
- MYDGF: (cell type enhanced, 792.0 nCPM)
- GABARAP: (cell type enhanced, 235.3 nCPM)
- SERHL2: (cell type enhanced, 50.3 nCPM)
- METTL21C: (cell type enhanced, 27.7 nCPM)
- SLC16A11: (cell type enhanced, 22.1 nCPM)
- DEFB108B (defensin beta 108B): (cell type enriched, 63.2 nCPM)
- MZT2A: (cell type enhanced, 507.2 nCPM)
- RAB13: (cell type enhanced, 10.1 nCPM)
- MAP7D2: (cell type enhanced, 81.7 nCPM)
- C19orf73 (chromosome 19 open reading frame 73): (cell type enhanced, 22.7 nCPM)
- C1orf232: (cell type enhanced, 6.1 nCPM)
- IFITM3: (cell type enhanced, 1558.5 nCPM)
- DAPL1: (cell type enhanced, 281.3 nCPM)
- LARP6 (La ribonucleoprotein 6, translational regulator): (cell type enhanced, 231.1 nCPM)
- ABHD10: (cell type enhanced, 74.1 nCPM)
- MMP2: (cell type enhanced, 171.0 nCPM)
- MTHFR (methylenetetrahydrofolate reductase): (cell type enhanced, 152.2 nCPM)
- DEFB135: (cell type enriched, 22.3 nCPM)
- SH3BGRL3 (SH3 domain binding glutamate rich protein like 3): (cell type enhanced, 2052.6 nCPM)
- DBI: (cell type enhanced, 1417.2 nCPM)
- SLC50A1: (cell type enhanced, 157.9 nCPM)
- LRRC3C: (cell type enhanced, 4.8 nCPM)
- ADGRG2: (cell type enhanced, 2215.1 nCPM)
- BDNF: (cell type enhanced, 56.1 nCPM)
- SRRM1: (cell type enhanced, 895.9 nCPM)
- BLVRA: (cell type enhanced, 620.7 nCPM)
- CES5A: (cell type enriched, 30.2 nCPM)
- CRIP1: (cell type enhanced, 1639.6 nCPM)
- DEFB134: (group enriched, 4.7 nCPM)
- LRCOL1: (cell type enriched, 784.7 nCPM)
- TCEAL3: (cell type enhanced, 196.5 nCPM)
- HDC: (cell type enhanced, 50.2 nCPM)
- ADGRB1: (cell type enhanced, 19.8 nCPM)
- PNP: (cell type enhanced, 504.7 nCPM)
- PNMA8C: (cell type enhanced, 10.0 nCPM)
- KRTAP5-10: (cell type enhanced, 6.2 nCPM)
- TLCD5: (cell type enhanced, 43.8 nCPM)
- PDIA6: (cell type enhanced, 1039.1 nCPM)
- CH25H: (cell type enhanced, 80.5 nCPM)
- GOLGA7B: (cell type enhanced, 33.8 nCPM)
- DEMA1: (cell type enhanced, 14.0 nCPM)
- NAGS: (cell type enhanced, 13.5 nCPM)
- SYT12: (cell type enhanced, 51.5 nCPM)
- IGHE: (group enriched, 8.4 nCPM)
- MADCAM1: (cell type enhanced, 20.7 nCPM)
- TMED10: (cell type enhanced, 690.7 nCPM)
- BSCL2: (cell type enhanced, 4.3 nCPM)
- PRDX4: (cell type enhanced, 557.5 nCPM)
- ENSG00000283149: (cell type enhanced, 4.8 nCPM)
- FAM9B: (cell type enhanced, 58.9 nCPM)
- CHAC1: (cell type enhanced, 18.7 nCPM)
- SDSL: (cell type enhanced, 49.8 nCPM)
- SKIC8 (SKI8 subunit of superkiller complex): (cell type enhanced, 226.5 nCPM)
- LCNL1 (lipocalin like 1): (cell type enhanced, 21.4 nCPM)
- GPX8: (cell type enhanced, 51.5 nCPM)
- PNPLA5: (cell type enhanced, 11.4 nCPM)
- CD300LG: (cell type enhanced, 8.8 nCPM)
- OSTC: (cell type enhanced, 461.6 nCPM)
- MUC15: (cell type enriched, 5404.7 nCPM)
- GMPPB: (cell type enhanced, 84.6 nCPM)
- CST9: (cell type enhanced, 3.7 nCPM)
- MYO7B: (cell type enhanced, 84.9 nCPM)
- CLCN4: (cell type enhanced, 124.7 nCPM)
- DCXR: (cell type enhanced, 1490.2 nCPM)
- B9D1: (cell type enhanced, 132.8 nCPM)
- DEFB119: (cell type enriched, 2819.2 nCPM)
- TMED3: (cell type enhanced, 381.5 nCPM)
- H2BC18: (cell type enhanced, 54.1 nCPM)
- CST9L: (group enriched, 121.1 nCPM)
- MTA1: (cell type enhanced, 369.8 nCPM)
- TRAPPC6A: (cell type enhanced, 159.3 nCPM)
- MAGEA11: (group enriched, 56.3 nCPM)
- TBCCD1 (TBCC domain containing 1): (cell type enhanced, 60.8 nCPM)
- PSAT1: (cell type enhanced, 80.0 nCPM)
- RNASEK-C17orf49: (cell type enhanced, 4.0 nCPM)
- FAH: (cell type enhanced, 79.9 nCPM)
- ERLEC1: (cell type enhanced, 333.6 nCPM)
- ANO3: (cell type enhanced, 202.3 nCPM)
- PCSK1N (proprotein convertase subtilisin/kexin type 1 inhibitor): (cell type enhanced, 767.0 nCPM)
- FBXL22: (cell type enhanced, 37.7 nCPM)
- FAM178B (family with sequence similarity 178 member B): (cell type enhanced, 115.2 nCPM)
- RAB24 (RAB24, member RAS oncogene family): (cell type enhanced, 30.0 nCPM)
- GGCT (gamma-glutamylcyclotransferase): (cell type enhanced, 341.4 nCPM)
- ERG28: (cell type enhanced, 220.7 nCPM)
- PLA1A (phospholipase A1 member A): (cell type enhanced, 102.3 nCPM)
- C2orf15: (cell type enhanced, 1.5 nCPM)
- RAMP1: (cell type enhanced, 422.9 nCPM)
- TMEM150C: (cell type enhanced, 223.3 nCPM)
- ACOT1: (cell type enhanced, 66.5 nCPM)
- AR: (cell type enhanced, 174.3 nCPM)
- TAS1R3: (group enriched, 81.4 nCPM)
- DNAJB5: (cell type enhanced, 17.8 nCPM)
- MVD: (cell type enhanced, 349.7 nCPM)
- HOXB3: (cell type enhanced, 93.7 nCPM)
- CNBD2: (cell type enhanced, 65.4 nCPM)
- SLC5A12: (cell type enhanced, 223.1 nCPM)
- B4GALT4: (cell type enhanced, 127.4 nCPM)
- ADAMTSL2: (cell type enhanced, 22.3 nCPM)
- SPR: (cell type enhanced, 56.8 nCPM)
- TDRD12: (cell type enhanced, 26.5 nCPM)
- PATE4: (cell type enriched, 286.2 nCPM)
- MAGT1: (cell type enhanced, 300.5 nCPM)
- C17orf100 (chromosome 17 open reading frame 100): (cell type enhanced, 22.5 nCPM)
- HOXB2: (cell type enhanced, 240.0 nCPM)
- ZNF185: (cell type enhanced, 279.2 nCPM)
- AMOT: (cell type enhanced, 323.7 nCPM)
- STEAP1B: (cell type enhanced, 475.1 nCPM)
- HERPUD1: (cell type enhanced, 1965.2 nCPM)
- SPINK2: (cell type enriched, 27209.1 nCPM)
- ZNF705D: (cell type enhanced, 1.4 nCPM)
- MTFP1: (cell type enhanced, 50.1 nCPM)
- SSR3: (cell type enhanced, 581.9 nCPM)
- RPS17: (cell type enhanced, 2127.1 nCPM)
- SFI1 (SFI1 centrin binding protein): (cell type enhanced, 164.7 nCPM)
- SVIP: (cell type enhanced, 384.6 nCPM)
- TMEM100: (cell type enhanced, 53.1 nCPM)
- CHID1: (cell type enhanced, 254.9 nCPM)
- ZFP62: (cell type enhanced, 56.8 nCPM)
- RAC3: (cell type enhanced, 44.7 nCPM)
- HEY2: (cell type enhanced, 76.9 nCPM)
- TRIM46: (cell type enhanced, 12.5 nCPM)
- RABL2A: (cell type enhanced, 75.0 nCPM)
- MLEC: (cell type enhanced, 394.3 nCPM)
- ASPHD2: (cell type enhanced, 22.6 nCPM)
- PDIA4: (cell type enhanced, 781.1 nCPM)
- SEL1L: (cell type enhanced, 399.9 nCPM)
- AP1S2: (cell type enriched, 1800.7 nCPM)
- GJB1: (cell type enhanced, 75.2 nCPM)
- CLCC1 (chloride channel CLIC like 1): (cell type enhanced, 19.1 nCPM)
- RAB17: (cell type enhanced, 78.3 nCPM)
- MTCH1: (cell type enhanced, 800.1 nCPM)
- ATF7-NPFF: (cell type enhanced, 3.6 nCPM)
- ASMT: (cell type enhanced, 2.2 nCPM)
- NDRG2: (cell type enhanced, 408.9 nCPM)
- TBC1D3D: (group enriched, 1.2 nCPM)
- KCTD14: (cell type enhanced, 25.5 nCPM)
- DNAJC5G: (cell type enhanced, 180.2 nCPM)
- H2BC4: (cell type enhanced, 143.0 nCPM)
- CRYZ: (cell type enhanced, 105.8 nCPM)
- ZNF189: (cell type enhanced, 158.3 nCPM)
- DEFB112: (cell type enriched, 107.3 nCPM)
- JUN: (cell type enhanced, 3795.9 nCPM)
- CSTF3: (cell type enhanced, 245.4 nCPM)
- SMIM29: (cell type enhanced, 73.4 nCPM)
- RIPPLY3: (cell type enhanced, 5.1 nCPM)
- SELENOH: (cell type enhanced, 189.9 nCPM)
- LCN8: (cell type enriched, 2176.1 nCPM)
- PAX2: (cell type enhanced, 335.6 nCPM)
- SAMD14: (cell type enhanced, 40.6 nCPM)
- TMEM121: (cell type enhanced, 24.0 nCPM)
- FGFBP3: (cell type enhanced, 16.0 nCPM)
- JMJD8: (cell type enhanced, 84.5 nCPM)
- ARHGAP8: (cell type enhanced, 9.8 nCPM)
- PLK3: (cell type enhanced, 121.8 nCPM)
- BEX3: (cell type enhanced, 2036.4 nCPM)
- SLC5A6: (cell type enhanced, 104.5 nCPM)
- SPAG11A (sperm associated antigen 11A): (cell type enriched, 4477.7 nCPM)
- PTGDS: (cell type enhanced, 6097.2 nCPM)
- EGR2: (cell type enhanced, 453.6 nCPM)
- TESC: (cell type enhanced, 267.2 nCPM)
- KLHL8: (cell type enhanced, 323.2 nCPM)
- ARHGAP40: (cell type enhanced, 15.7 nCPM)
- SLC35B3: (cell type enhanced, 138.9 nCPM)
- ITGA11: (cell type enhanced, 68.8 nCPM)
- DEFB121: (cell type enriched, 2744.6 nCPM)
- AP1S3: (cell type enhanced, 105.9 nCPM)
- GAMT: (group enriched, 1113.6 nCPM)
- DNAJB9: (cell type enhanced, 332.4 nCPM)
- DNAJC25: (cell type enhanced, 18.7 nCPM)
- EMILIN3: (group enriched, 48.9 nCPM)
- SERPINA4: (cell type enhanced, 1.1 nCPM)
- ILDR1: (cell type enhanced, 26.7 nCPM)
- FCGR1A: (cell type enhanced, 55.3 nCPM)
- HSPA8: (cell type enhanced, 1371.6 nCPM)
- RHNO1: (cell type enhanced, 2.5 nCPM)
- WFDC10B: (group enriched, 75.9 nCPM)
- SPINT3 (serine peptidase inhibitor, Kunitz type 3): (group enriched, 18.5 nCPM)
- STK32C: (cell type enhanced, 98.0 nCPM)
- PHPT1: (cell type enhanced, 652.0 nCPM)
- DEFB113 (defensin beta 113): (cell type enriched, 20.6 nCPM)
- GAA: (cell type enhanced, 135.2 nCPM)
- OVCH2: (group enriched, 617.9 nCPM)
- ABCB5: (group enriched, 244.0 nCPM)
- TMEM114 (transmembrane protein 114): (cell type enhanced, 1.9 nCPM)
- EME1: (cell type enhanced, 63.9 nCPM)
- ERGIC3 (ERGIC and golgi 3): (cell type enhanced, 579.0 nCPM)
- NPC2: (cell type enriched, 47512.0 nCPM)
- CAMK1G: (cell type enhanced, 8.6 nCPM)
- ADAM7: (cell type enriched, 3360.0 nCPM)
- LCN12: (cell type enriched, 2624.3 nCPM)
- USP51: (cell type enriched, 259.6 nCPM)
- TCEAL8: (cell type enhanced, 359.5 nCPM)
- DDIT3: (cell type enriched, 3123.3 nCPM)
- MESD: (cell type enhanced, 383.9 nCPM)
- MFSD2A: (cell type enhanced, 323.0 nCPM)
- AGMO: (cell type enhanced, 90.7 nCPM)
- PDK2: (cell type enhanced, 248.9 nCPM)
- BRD2: (cell type enhanced, 268.5 nCPM)
- GTF3C5: (cell type enhanced, 85.5 nCPM)
- ATG101: (cell type enhanced, 198.2 nCPM)
- RAB39B: (cell type enhanced, 13.4 nCPM)
- ARL6IP4: (cell type enhanced, 72.2 nCPM)
- PHGDH: (cell type enhanced, 269.4 nCPM)
- MANF: (cell type enhanced, 834.3 nCPM)
- CCN6: (group enriched, 46.5 nCPM)
- ZNF726: (cell type enhanced, 27.8 nCPM)
- CDK2AP2: (cell type enhanced, 903.5 nCPM)
- PDIA3: (cell type enhanced, 1120.2 nCPM)
- TPRX1: (cell type enhanced, 2.7 nCPM)
- C19orf81: (cell type enhanced, 113.9 nCPM)
- ZNF286A: (cell type enhanced, 1.9 nCPM)
- RPS4Y1: (cell type enhanced, 1040.3 nCPM)
- DHCR7: (cell type enhanced, 178.3 nCPM)
- GPX5: (group enriched, 10.3 nCPM)
- HMGCS1: (cell type enhanced, 1140.0 nCPM)
- MTHFD2L: (cell type enhanced, 295.4 nCPM)
- WNK3: (cell type enhanced, 218.3 nCPM)
- KRTCAP2: (cell type enhanced, 119.6 nCPM)
- TBX2: (cell type enhanced, 102.5 nCPM)
- CAMK2B: (cell type enhanced, 117.8 nCPM)
- SPATA31C2 (SPATA31 subfamily C member 2): (cell type enhanced, 5.9 nCPM)
- SCGB1D2: (cell type enhanced, 392.7 nCPM)
- ASIP: (cell type enhanced, 86.1 nCPM)
- TMDD1: (cell type enhanced, 13.3 nCPM)
- MLXIPL: (cell type enhanced, 103.7 nCPM)
- TMED2: (cell type enhanced, 653.7 nCPM)
- CRACDL: (cell type enhanced, 448.6 nCPM)
- TPST2: (cell type enhanced, 360.4 nCPM)
- DEFB131A: (cell type enriched, 385.1 nCPM)
- CAMP: (group enriched, 2706.7 nCPM)
- PXYLP1: (cell type enhanced, 275.5 nCPM)
- SYNDIG1L: (cell type enhanced, 4.9 nCPM)
- SCX: (cell type enhanced, 217.8 nCPM)
- PIGP: (cell type enhanced, 307.9 nCPM)
- NDUFV2: (cell type enhanced, 94.1 nCPM)
- TTC32: (cell type enhanced, 89.8 nCPM)
- LIPI: (cell type enriched, 497.2 nCPM)
- RNASE12: (group enriched, 1.4 nCPM)
- MYO3B: (cell type enhanced, 246.3 nCPM)
- GPSM1: (cell type enhanced, 45.1 nCPM)
- PPP1R3F: (cell type enhanced, 109.4 nCPM)
- ARSG: (cell type enhanced, 117.1 nCPM)
- PRR15: (cell type enhanced, 74.4 nCPM)
- FAM90A1: (cell type enhanced, 6.5 nCPM)
- APOBEC3H: (cell type enhanced, 3.7 nCPM)
- FAHD2B: (group enriched, 117.6 nCPM)
- AMIGO3: (cell type enhanced, 1.2 nCPM)
- MAGEB1: (group enriched, 5.4 nCPM)
- DEFB106A: (cell type enriched, 6.5 nCPM)
- CCDC71: (cell type enhanced, 32.5 nCPM)
- RNASE9: (cell type enriched, 143.4 nCPM)
- IDI1: (cell type enhanced, 1187.8 nCPM)
- DEFB118: (cell type enriched, 3732.3 nCPM)
- CCDC167: (cell type enhanced, 124.6 nCPM)
- RBM11: (cell type enriched, 425.3 nCPM)
- SHISA2: (cell type enhanced, 19.4 nCPM)
- TEDDM1: (cell type enriched, 822.3 nCPM)
- OBP2B (odorant binding protein 2B): (cell type enhanced, 5.3 nCPM)
- TTC36 (tetratricopeptide repeat domain 36): (group enriched, 382.3 nCPM)
- GCSH: (cell type enhanced, 16.6 nCPM)
- PATE2: (cell type enriched, 599.7 nCPM)
- ANO9: (cell type enhanced, 34.6 nCPM)
- FICD: (cell type enhanced, 56.8 nCPM)
- SLC33A2: (cell type enhanced, 63.8 nCPM)
- PLA2G2C: (cell type enhanced, 70.5 nCPM)
- IER3IP1: (cell type enhanced, 22.3 nCPM)
- PNMA3 (PNMA family member 3): (cell type enhanced, 104.6 nCPM)
- NDP: (cell type enhanced, 15.3 nCPM)
- TIMM17A: (cell type enhanced, 214.9 nCPM)
- DEFB124: (cell type enhanced, 5.7 nCPM)
- COL13A1: (cell type enhanced, 42.3 nCPM)
- C16orf89: (cell type enhanced, 203.2 nCPM)
- GPR153 (G protein-coupled receptor 153): (cell type enhanced, 27.3 nCPM)
- SNRPN: (cell type enhanced, 605.5 nCPM)
- TUBB2A: (cell type enhanced, 270.5 nCPM)
- CBX8: (cell type enhanced, 16.4 nCPM)
- SEC61B: (cell type enhanced, 1472.3 nCPM)
- LCN9: (cell type enriched, 24.1 nCPM)
- GGT1: (cell type enhanced, 30.3 nCPM)
- NDST2 (N-deacetylase and N-sulfotransferase 2): (cell type enhanced, 2.9 nCPM)
- C1GALT1C1L: (cell type enhanced, 6.0 nCPM)
- ZMAT5: (cell type enhanced, 104.3 nCPM)
- NXPE2: (cell type enhanced, 44.3 nCPM)
- ARSH: (cell type enhanced, 4.5 nCPM)
- PRSS8: (cell type enhanced, 320.9 nCPM)
- ZNF599: (cell type enhanced, 33.5 nCPM)
- GALNT6: (cell type enhanced, 86.6 nCPM)
- TMEM64: (cell type enhanced, 428.2 nCPM)
- CPNE7: (cell type enhanced, 75.0 nCPM)
- SRD5A2: (cell type enhanced, 47.3 nCPM)
- LCP1: (cell type enhanced, 754.0 nCPM)
- SLC30A3: (cell type enhanced, 333.7 nCPM)
- UBXN11: (cell type enhanced, 207.4 nCPM)
- DNAJB11: (cell type enhanced, 191.2 nCPM)
- DEFB132: (cell type enriched, 665.9 nCPM)
- TMEM74 (transmembrane protein 74): (group enriched, 191.8 nCPM)
- RNF183: (cell type enhanced, 53.9 nCPM)
- SMIM24: (group enriched, 2513.0 nCPM)
- PIK3C2G: (cell type enhanced, 255.0 nCPM)
- SURF1: (cell type enhanced, 186.3 nCPM)
- SLC35B1: (cell type enhanced, 156.4 nCPM)
- DPM3: (cell type enhanced, 361.1 nCPM)
- BSPH1: (cell type enriched, 272.6 nCPM)
- PRRG3: (cell type enhanced, 5.4 nCPM)
- MRPL53: (cell type enhanced, 29.7 nCPM)
- TFAP2B: (cell type enhanced, 147.4 nCPM)
- FBXO16: (cell type enhanced, 141.0 nCPM)
- DNAJB2: (cell type enhanced, 142.9 nCPM)
- SGK2: (cell type enhanced, 31.0 nCPM)
- VPS37D: (cell type enhanced, 19.3 nCPM)
- PLEK2: (cell type enhanced, 48.3 nCPM)
- TMT1B (thiol methyltransferase 1B): (cell type enhanced, 136.3 nCPM)
- PCP4 (Purkinje cell protein 4): (cell type enhanced, 610.5 nCPM)
- DEFB104A: (cell type enriched, 1.8 nCPM)
- GALNT12: (cell type enhanced, 71.0 nCPM)
- MAPK12: (cell type enhanced, 33.5 nCPM)
- ARC: (cell type enhanced, 135.8 nCPM)
- SARDH: (group enriched, 116.6 nCPM)
- LRATD1: (cell type enhanced, 187.8 nCPM)
- DEFB114: (cell type enriched, 71.9 nCPM)
- TMEM229B: (cell type enhanced, 48.2 nCPM)
- PEBP4 (phosphatidylethanolamine binding protein 4): (cell type enhanced, 967.8 nCPM)
- PREB (prolactin regulatory element binding): (cell type enhanced, 126.6 nCPM)
- ADRA2B: (cell type enhanced, 9.0 nCPM)
- DEFB107A (defensin beta 107A): (cell type enriched, 3.6 nCPM)
- DNASE1L2: (cell type enhanced, 9.0 nCPM)
- ANO7 (anoctamin 7): (cell type enhanced, 27.8 nCPM)
- CLPSL1: (group enriched, 1181.2 nCPM)
